MIR363 (Homo sapiens): relations recorded in curated interaction databases

MIR363 interacts with ADARB1 (BioGRID) [PMID 28431233]; AGO2 (BioGRID) [PMID 29955039]; APOBEC3B (BioGRID) [PMID 28431233]; ATF1 (BioGRID) [PMID 28431233]; ATXN2L (BioGRID) [PMID 28431233]; C1QBP (BioGRID) [PMID 28431233]; CDC5L (BioGRID) [PMID 28431233]; CELF1 (BioGRID) [PMID 28431233]; CELF2 (BioGRID) [PMID 28431233]; CHERP (BioGRID) [PMID 28431233]; DARS1 (BioGRID) [PMID 28431233]; DDX1 (BioGRID) [PMID 28431233]; DDX21 (BioGRID) [PMID 28431233]; DDX23 (BioGRID) [PMID 28431233]; DDX3X (BioGRID) [PMID 28431233]; DDX3Y (BioGRID) [PMID 28431233]; DHX36 (BioGRID) [PMID 28431233]; DHX37 (BioGRID) [PMID 28431233]; EDC4 (BioGRID) [PMID 28431233]; EIF2AK2 (BioGRID) [PMID 28431233]; EPRS1 (BioGRID) [PMID 28431233]; ESRP1 (BioGRID) [PMID 28431233]; FAM98A (BioGRID) [PMID 28431233]; FUS (BioGRID) [PMID 28431233]; G3BP2 (BioGRID) [PMID 28431233].
MIR363 interacts with HNRNPA0 (BioGRID) [PMID 28431233]; HNRNPA1 (BioGRID) [PMID 28431233]; HNRNPA2B1 (BioGRID) [PMID 28431233]; HNRNPA3 (BioGRID) [PMID 28431233]; HNRNPF (BioGRID) [PMID 28431233]; HNRNPH1 (BioGRID) [PMID 28431233]; HNRNPH2 (BioGRID) [PMID 28431233]; HNRNPH3 (BioGRID) [PMID 28431233]; HNRNPK (BioGRID) [PMID 28431233]; HNRNPL (BioGRID) [PMID 28431233]; HNRNPM (BioGRID) [PMID 28431233]; HNRNPR (BioGRID) [PMID 28431233]; IARS1 (BioGRID) [PMID 28431233]; IGF2BP1 (BioGRID) [PMID 28431233]; IGF2BP2 (BioGRID) [PMID 28431233]; IGF2BP3 (BioGRID) [PMID 28431233]; KARS1 (BioGRID) [PMID 28431233]; KIN (BioGRID) [PMID 28431233]; LARP7 (BioGRID) [PMID 28431233]; LARS1 (BioGRID) [PMID 28431233]; LIN28A (BioGRID) [PMID 25457611, 28431233]; LRPPRC (BioGRID) [PMID 28431233]; MARS1 (BioGRID) [PMID 28431233]; MATR3 (BioGRID) [PMID 28431233]; MSI2 (BioGRID) [PMID 28431233].
MIR363 interacts with MYEF2 (BioGRID) [PMID 28431233]; NOL6 (BioGRID) [PMID 28431233]; NONO (BioGRID) [PMID 28431233]; NUDT16L1 (BioGRID) [PMID 28431233]; NUDT21 (BioGRID) [PMID 28431233]; NUFIP2 (BioGRID) [PMID 28431233]; PDCD11 (BioGRID) [PMID 28431233]; PLOD1 (BioGRID) [PMID 28431233]; PRMT1 (BioGRID) [PMID 28431233]; PTBP1 (BioGRID) [PMID 28431233]; PTBP3 (BioGRID) [PMID 28431233]; PTCD3 (BioGRID) [PMID 28431233]; PUF60 (BioGRID) [PMID 28431233]; PURA (BioGRID) [PMID 28431233]; PURB (BioGRID) [PMID 28431233]; QARS1 (BioGRID) [PMID 28431233]; RARS1 (BioGRID) [PMID 28431233]; RBFOX2 (BioGRID) [PMID 28431233]; RBM12B (BioGRID) [PMID 28431233]; RBM14 (BioGRID) [PMID 28431233]; RBM14-RBM4 (BioGRID) [PMID 28431233]; RBM4 (BioGRID) [PMID 28431233]; RTCA (BioGRID) [PMID 28431233]; RTCB (BioGRID) [PMID 28431233]; SAFB (BioGRID) [PMID 28431233].
MIR363 interacts with SF3A1 (BioGRID) [PMID 28431233]; SF3B1 (BioGRID) [PMID 28431233]; SF3B2 (BioGRID) [PMID 28431233]; SF3B3 (BioGRID) [PMID 28431233]; SF3B4 (BioGRID) [PMID 28431233]; SFPQ (BioGRID) [PMID 28431233]; SUGP2 (BioGRID) [PMID 28431233]; SYMPK (BioGRID) [PMID 28431233]; SYNCRIP (BioGRID) [PMID 28431233]; TAF15 (BioGRID) [PMID 28431233]; TENT2 (BioGRID) [PMID 28431233]; TRA2A (BioGRID) [PMID 28431233]; TRA2B (BioGRID) [PMID 28431233]; TRIM25 (BioGRID) [PMID 25457611, 28431233]; TUT4 (BioGRID) [PMID 25457611]; U2SURP (BioGRID) [PMID 28431233]; UPF1 (BioGRID) [PMID 28431233]; UTP20 (BioGRID) [PMID 28431233]; YBX1 (BioGRID) [PMID 28431233]; YBX2 (BioGRID) [PMID 28431233]; YBX3 (BioGRID) [PMID 28431233]; ZFR (BioGRID) [PMID 28431233]; ZNF346 (BioGRID) [PMID 28431233].